Gene list: X-linked agammaglobulinemia ORPHA:47
Species: Homo sapiens
Database: Enrichr library Orphanet Augmented 2021
Set type: genes associated with a disease
Resource: http://www.orphadata.org/

Genes (101):
- IRAG2 (inositol 1,4,5-triphosphate receptor associated 2)
- TLR7 (toll like receptor 7)
- GMFG (glia maturation factor gamma)
- CD300LF (CD300 molecule like family member f)
- CD180 (CD180 molecule)
- CD300LB (CD300 molecule like family member b)
- ITGAL (integrin subunit alpha L)
- ITGAM (integrin subunit alpha M)
- ARHGAP9 (Rho GTPase activating protein 9)
- TASL (TLR adaptor interacting with endolysosomal SLC15A4)
- CR1 (complement C3b/C4b receptor 1 (Knops blood group))
- TLR8 (toll like receptor 8)
- ARHGAP25 (Rho GTPase activating protein 25)
- CLEC12A (C-type lectin domain family 12 member A)
- CD37 (CD37 molecule)
- ALOX5 (arachidonate 5-lipoxygenase)
- FCGR2A (Fc gamma receptor IIa)
- PIK3R6 (phosphoinositide-3-kinase regulatory subunit 6)
- CYTIP (cytohesin 1 interacting protein)
- NCF4 (neutrophil cytosolic factor 4)
- PIK3AP1 (phosphoinositide-3-kinase adaptor protein 1)
- MS4A7 (membrane spanning 4-domains A7)
- TYROBP (transmembrane immune signaling adaptor TYROBP)
- NCKAP1L (NCK associated protein 1 like)
- RNASE6 (ribonuclease A family member 6)
- TAGAP (T cell activation RhoGTPase activating protein)
- RCSD1 (RCSD domain containing 1)
- ARHGAP30 (Rho GTPase activating protein 30)
- CD86 (CD86 molecule)
- MYO1G (myosin IG)
- AIF1 (allograft inflammatory factor 1)
- FGD2 (FYVE, RhoGEF and PH domain containing 2)
- CYBB (cytochrome b-245 beta chain)
- LYL1 (LYL1 basic helix-loop-helix family member)
- NCF1B (neutrophil cytosolic factor 1B (pseudogene))
- NAPSB (napsin B aspartic peptidase (pseudogene))
- CD244 (CD244 molecule)
- DOCK8 (dedicator of cytokinesis 8)
- APOBR (apolipoprotein B receptor)
- STAP1 (signal transducing adaptor family member 1)
- SNX20 (sorting nexin 20)
- IRF8 (interferon regulatory factor 8)
- GAPT (GRB2 binding adaptor protein, transmembrane)
- LCP2 (lymphocyte cytosolic protein 2)
- MPEG1 (macrophage expressed 1)
- IL10RA (interleukin 10 receptor subunit alpha)
- NCF1 (neutrophil cytosolic factor 1)
- FCER1G (Fc epsilon receptor Ig)
- HCLS1 (hematopoietic cell-specific Lyn substrate 1)
- LAPTM5 (lysosomal protein transmembrane 5)
- TFEC (transcription factor EC)
- LILRB2 (leukocyte immunoglobulin like receptor B2)
- FERMT3 (FERM domain containing kindlin 3)
- MS4A14 (membrane spanning 4-domains A14)
- ITGAX (integrin subunit alpha X)
- SAMSN1 (SAM domain, SH3 domain and nuclear localization signals 1)
- MNDA (myeloid cell nuclear differentiation antigen)
- CYTH4 (cytohesin 4)
- LILRA1 (leukocyte immunoglobulin like receptor A1)
- CD53 (CD53 molecule)
- CD52 (CD52 molecule)
- SIGLEC5 (sialic acid binding Ig like lectin 5)
- CD48 (CD48 molecule)
- WAS (WASP actin nucleation promoting factor)
- SPI1 (Spi-1 proto-oncogene)
- PTPRC (protein tyrosine phosphatase receptor type C)
- C1orf162 (chromosome 1 open reading frame 162)
- CSF2RB (colony stimulating factor 2 receptor subunit beta)
- PARVG (parvin gamma)
- SYK (spleen associated tyrosine kinase)
- PIK3R5 (phosphoinositide-3-kinase regulatory subunit 5)
- C11orf21 (chromosome 11 open reading frame 21)
- CD84 (CD84 molecule)
- WDFY4 (WDFY family member 4)
- SASH3 (SAM and SH3 domain containing 3)
- DOCK2 (dedicator of cytokinesis 2)
- P2RX1 (purinergic receptor P2X 1)
- LRRC25 (leucine rich repeat containing 25)
- FCGR2B (Fc gamma receptor IIb)
- TIPE2 (TNF alpha induced protein 8 like 2)
- SIGLEC14 (sialic acid binding Ig like lectin 14)
- FGR (FGR proto-oncogene, Src family tyrosine kinase)
- RGS18 (regulator of G protein signaling 18)
- LAT2 (linker for activation of T cells family member 2)
- PLEK (pleckstrin)
- BTK (Bruton tyrosine kinase)
- PIK3CG (phosphatidylinositol-4,5-bisphosphate 3-kinase catalytic subunit gamma)
- BIN2 (bridging integrator 2)
- MYO1F (myosin IF)
- LST1 (leukocyte specific transcript 1)
- NCF1C (neutrophil cytosolic factor 1C (pseudogene))
- CD300A (CD300a molecule)
- LY86 (lymphocyte antigen 86)
- HCK (HCK proto-oncogene, Src family tyrosine kinase)
- SIGLEC10 (sialic acid binding Ig like lectin 10)
- FCER2 (Fc epsilon receptor II)
- CD33 (CD33 molecule)
- LILRB1 (leukocyte immunoglobulin like receptor B1)
- DOK2 (docking protein 2)
- FCGR2C (Fc gamma receptor IIc (gene/pseudogene))
- IKZF1 (IKAROS family zinc finger 1)
